Cell-cell junction organization
Homo sapiens, Harmonizome dataset Reactome Pathways 2014

A process that is carried out at the cellular level which results in the assembly, arrangement of constituent parts, or disassembly of a cell-cell junction. A cell-cell junction is a specialized region of connection between two cells. (Gene Ontology, GO_0045216)

Link: http://www.reactome.org/PathwayBrowser/#/R-HSA-421270
Set type: pathway

Genes (60):
- AFDN (afadin, adherens junction formation factor)
- CADM1 (cell adhesion molecule 1)
- CADM2 (cell adhesion molecule 2)
- CADM3 (cell adhesion molecule 3)
- CDH1 (cadherin 1)
- CDH10 (cadherin 10)
- CDH11 (cadherin 11)
- CDH12 (cadherin 12)
- CDH13 (cadherin 13)
- CDH15 (cadherin 15)
- CDH17 (cadherin 17)
- CDH18 (cadherin 18)
- CDH2 (cadherin 2)
- CDH24 (cadherin 24)
- CDH3 (cadherin 3)
- CDH4 (cadherin 4)
- CDH5 (cadherin 5)
- CDH6 (cadherin 6)
- CDH7 (cadherin 7)
- CDH8 (cadherin 8)
- CDH9 (cadherin 9)
- CLDN1 (claudin 1)
- CLDN10 (claudin 10)
- CLDN11 (claudin 11)
- CLDN12 (claudin 12)
- CLDN14 (claudin 14)
- CLDN15 (claudin 15)
- CLDN16 (claudin 16)
- CLDN17 (claudin 17)
- CLDN18 (claudin 18)
- CLDN19 (claudin 19)
- CLDN2 (claudin 2)
- CLDN20 (claudin 20)
- CLDN22 (claudin 22)
- CLDN23 (claudin 23)
- CLDN3 (claudin 3)
- CLDN4 (claudin 4)
- CLDN5 (claudin 5)
- CLDN6 (claudin 6)
- CLDN7 (claudin 7)
- CLDN8 (claudin 8)
- CLDN9 (claudin 9)
- CRB3 (crumbs cell polarity complex component 3)
- CTNNA1 (catenin alpha 1)
- CTNNB1 (catenin beta 1)
- CTNND1 (catenin delta 1)
- F11R (F11 receptor)
- JUP (junction plakoglobin)
- NECTIN1 (nectin cell adhesion molecule 1)
- NECTIN2 (nectin cell adhesion molecule 2)
- NECTIN3 (nectin cell adhesion molecule 3)
- NECTIN4 (nectin cell adhesion molecule 4)
- PALS1 (protein associated with LIN7 1, MAGUK p55 family member)
- PARD3 (par-3 family cell polarity regulator)
- PARD6A (par-6 family cell polarity regulator alpha)
- PARD6B (par-6 family cell polarity regulator beta)
- PARD6G (par-6 family cell polarity regulator gamma)
- PATJ (PATJ crumbs cell polarity complex component)
- PRKCI (protein kinase C iota)
- PVR (PVR cell adhesion molecule)
